nucleobase transmembrane transporter activity
Aspergillus nidulans FGSC A4, Gene Ontology annotations

Enables the transfer of a nucleobase, any nitrogenous base that is a constituent of a nucleoside, nucleotide, or nucleic acidfrom one side of a membrane to the other.

Identifier: GO:0015205
Parent terms: is a transmembrane transporter activity
Child terms with annotated genes: purine nucleobase transmembrane transporter activity (3); pyrimidine nucleobase transmembrane transporter activity (2); nucleobase:monoatomic cation symporter activity (2)
Aspect: molecular function
Evidence codes: IBA biological aspect of ancestor; IEA electronic annotation

Genes annotated directly (4):
- uapA: enables, IEA
- uapC: enables, IEA
- ANIA_02053 (nucleoside transmembrane transporter FUN26): enables, IBA
- azgA (protein azgA): enables, IEA

Further genes annotated to more specific terms (2):
- ANIA_00660 (protein furA)
- ANIA_04152 (nucleobase-cation-symport-1-like protein furB)
